GOMF_CHLORIDE_CHANNEL_REGULATOR_ACTIVITY
Homo sapiens, MSigDB 2026.2.Hs, GO molecular function

chloride channel regulator activity

Exact source: GO:0017081

Members (9):
- CLCN2 (chloride voltage-gated channel 2)
- CFTR (CF transmembrane conductance regulator)
- C8orf44-SGK3 (C8orf44-SGK3 readthrough)
- SGK3 (serum/glucocorticoid regulated kinase family member 3)
- CHRNA7 (cholinergic receptor nicotinic alpha 7 subunit)
- BSND (barttin CLCNK type accessory subunit beta)
- NHERF1 (NHERF family PDZ scaffold protein 1)
- SGK1 (serum/glucocorticoid regulated kinase 1)
- ANO9 (anoctamin 9)
